osteogenesis imperfecta type 16
Homo sapiens, GenCC gene-disease validity submissions

Identifier: MONDO:0014544

Genes (1):
- CREB3L1 (cAMP responsive element binding protein 3 like 1): moderate (autosomal recessive, Ambry Genetics); strong (autosomal recessive, Labcorp Genetics (formerly Invitae)) PMID:19767743 PMID:24079343
